Organism: Homo sapiens
Source: Harmonizome dataset GO Cellular Component Annotations 2025
Set type: cellular component
Association: gene-cellular component associations from curated gene annotations
Measurement: association by literature curation

Genes (4):
GRIK1, GRIK3, GRIK4, GRIK5

Set: kainate selective glutamate receptor complex
An assembly of four or five subunits which form a structure with an extracellular N-terminus and a large loop that together form the ligand binding domain. The C-terminus is intracellular. The ionotropic glutamate receptor complex itself acts as a ligand gated ion channel; on binding glutamate, charged ions pass through a channel in the center of the receptor complex. Kainate receptors are multimeric assemblies of GluR5-7 and KA-1/2 subunits. (Gene Ontology, GO_0032983)
Link: http://amigo.geneontology.org/amigo/term/GO:0032983
